Phenotype: decreased vertebra stiffness
Species: Mus musculus
Database: Mouse Genome Informatics, Mammalian Phenotype annotations of single-gene genotypes
Description: decrease in material stiffness (N/mm) during elastic deformation in a vertebra
Identifier: MP:0013642
Parent terms: is a decreased bone stiffness

Genes whose perturbation gives this phenotype (1):
- Fgfr3 (fibroblast growth factor receptor 3): Fgfr3<tm3.1Llm>/Fgfr3<+> PMID:37345656
